Disease: nephronophthisis 9
Species: Homo sapiens
Database: Rat Genome Database disease ontology annotations
Description: A nephronophthisis that has material basis in homozygous mutation in the NEK8 gene on chromosome 17q11.
Identifier: DOID:0111120
Synonyms: NPHP9
Parent terms: is a nephronophthisis
Evidence codes: IAGP association of genotype and phenotype; ISO sequence orthology

Genes annotated directly (1):
- NEK8 (NIMA related kinase 8): IAGP from ClinVar; IAGP from OMIM; IAGP from ClinVar PMID:16199547; 6 more
